Organism: Macaca mulatta
Source: Gene Ontology annotations
Aspect: molecular function
Evidence codes: IBA biological aspect of ancestor; IEA electronic annotation

Genes annotated directly (1):
- ALKBH1 (alkB homolog 1, histone H2A dioxygenase): enables, IBA; IEA

Genes annotated directly: enables, IEA (5):
ALKBH3, ALKBH5, ALKBH7, FTO, JMJD6

Further genes annotated to more specific terms (2):
METTL4 METTL3

GO term: oxidative RNA demethylase activity
Catalysis of the removal of a methyl group from one or more nucleosides within a RNA molecule involving the oxidation (i.e. electron loss) of one or more atoms.
Identifier: GO:0035515
Synonyms: 2-oxoglutarate-dependent RNA demethylase
Parent terms: is a 2-oxoglutarate-dependent dioxygenase activity; is a demethylase activity; is a catalytic activity, acting on RNA
Child terms with annotated genes: mRNA N1-methyladenosine dioxygenase activity (1); mRNA N6-methyladenosine dioxygenase activity (4); tRNA demethylase activity (3)
